# ADAR-related hereditary spastic paraplegia

Organism: Homo sapiens
Source: Orphanet rare diseases and associated genes

Associated genes (1):
- ADAR (adenosine deaminase RNA specific): disease-causing germline mutation(s), PMID:25243380 PMID:25604658

Identifier: ORPHA:694356
Parent terms: is a Autosomal dominant pure spastic paraplegia
